Organism: Homo sapiens
Source: miEAA, miRBase Seed family mature

microRNAs (1):
- hsa-miR-1827

microRNA set: GAGGCAG
